Organism: Xenopus tropicalis
Source: Alliance of Genome Resources disease annotations
Evidence codes: IEA electronic annotation

Associated genes (7):
- cbx2 (chromobox 2): implicated via orthology, IEA based on CBX2 (Hsa)
- dlc1 (DLC1 Rho GTPase activating protein): implicated via orthology, IEA based on cv-c (Dme)
- LOC100490096 (rho GTPase-activating protein 7): implicated via orthology, IEA based on cv-c (Dme)
- nr5a1 (nuclear receptor subfamily 5 group A member 1): implicated via orthology, IEA based on Nr5a1 (Rno)
- stard13 (StAR related lipid transfer domain containing 13): implicated via orthology, IEA based on cv-c (Dme)
- stard8 (StAR related lipid transfer domain containing 8): implicated via orthology, IEA based on STARD8 (Hsa), cv-c (Dme)
- tspyl2 (TSPY-like 2): implicated via orthology, IEA based on TSPYL1 (Hsa)

Further genes annotated to more specific terms (41):
LOC116406435, alpl, alpi, alpi.2, LOC116409681, XB5895996, sox9, nup107, nr2f2, LOC101733893, psmc3ip, dap3, eral1, fancl, bmp15, clpp, hars1, igf1, mcm9, mrps22, lars2, hars2, nr0b1, hsd17b4, zfpm2,
lmna, akr1c3, twnk, dhh, cyp11a1, spidr, zswim7, vdr, akr1c4, hrob, akr1c2, LOC100494522, dhx37, esr2, LOC734139, map3k1

Disease: gonadal dysgenesis
A disorder of sexual development that is characterized by a progressive loss of germ cells on the developing gonads of an embryo.
Identifier: DOID:14447
Synonyms: gonadal agenesis; gonadal dysgenesis syndrome
Parent terms: is a disorder of sexual development; is a hypogonadism
Child terms with annotated genes: Perrault syndrome (8); dilated cardiomyopathy-hypergonadotropic hypogonadism syndrome (1); 46,XX sex reversal (3); 46,XY complete gonadal dysgenesis (21); 46 XX gonadal dysgenesis (11); Turner syndrome (2)
